GO term: perinuclear endoplasmic reticulum membrane
Species: Nakaseomyces glabratus CBS 138
Database: Gene Ontology annotations
Description: The membrane of the perinuclear endoplasmic reticulum, which is the portion of endoplasmic reticulum, the intracellular network of tubules and cisternae, that occurs near the nucleus.
Identifier: GO:1990578
Synonyms: perinuclear ER membrane
Parent terms: is a organelle membrane; part of endoplasmic reticulum membrane; part of perinuclear endoplasmic reticulum
Aspect: cellular component
Evidence codes: IEA electronic annotation

Genes annotated directly (2):
- CAGL0K12760g: located in, IEA
- CWH43 (Cwh43p): located in, IEA
